TUBB4A (Homo sapiens): relations recorded in curated interaction databases

TUBB4A interacts with AARSD1 (IntAct) [PMID 25036637]; ACTB (HPRD) [PMID 16944923]; ACTN4 (HPRD) [PMID 16944923]; AGO3 (IntAct/BioGRID) [PMID 19167051]; AGR2 (BioGRID) [PMID 30575818]; AIFM1 (BioGRID) [PMID 33961781]; ALKBH3 (BioGRID) [PMID 25944111]; AMBRA1 (BioGRID) [PMID 30166453]; ANAPC4 (BioGRID) [PMID 29549242]; ANKRD55 (BioGRID) [PMID 31620119]; ANTXR1 (BioGRID) [PMID 26186194]; ANXA6 (HPRD) [PMID 16944923]; ARHGAP31 (IntAct/BioGRID) [PMID 32203420]; ARHGEF10L (BioGRID) [PMID 32203420]; ARHGEF7 (IntAct) [PMID 16169070]; ARL2 (BioGRID) [PMID 33961781, 35271311]; ARRB2 (IntAct/BioGRID) [PMID 17620599]; ASB4 (BioGRID) [PMID 24337577]; ATXN3 (BioGRID) [PMID 30455355]; B3GNT2 (BioGRID) [PMID 33961781]; BAG1 (BioGRID) [PMID 34428256]; BAGE2 (BioGRID) [PMID 33961781]; BAP1 (BioGRID) [PMID 35446349]; BMPR2 (HPRD) [PMID 15188402]; BSG (BioGRID) [PMID 33961781].
TUBB4A interacts with BTRC (BioGRID) [PMID 36199071]; CAMKMT (BioGRID) [PMID 23349634]; CAMSAP3 (IntAct) [PMID 16169070]; CAPS (BioGRID) [PMID 33961781]; CCNF (BioGRID) [PMID 36114006]; CCNJL (IntAct/BioGRID) [PMID 28514442]; CCT2 (BioGRID) [PMID 33961781]; CCT3 (BioGRID) [PMID 33961781]; CCT6A (BioGRID) [PMID 33961781, 35271311]; CCT6B (BioGRID) [PMID 33961781]; CCT7 (BioGRID) [PMID 33961781]; CD48 (BioGRID) [PMID 33961781]; CD81 (BioGRID) [PMID 23463506]; CDC42 (IntAct/BioGRID) [PMID 31980649]; CDHR4 (BioGRID) [PMID 33961781]; CDK13 (IntAct/BioGRID) [PMID 28514442]; CEP250 (BioGRID) [PMID 23443559]; CEP63 (IntAct) [PMID 35709258]; CFTR (IntAct) [PMID 36012204]; CHMP4C (BioGRID) [PMID 31586073]; CHUK (IntAct) [PMID 14743216]; CLN8 (BioGRID) [PMID 23142642]; CST11 (BioGRID) [PMID 33961781]; CTBP1 (IntAct) [PMID 31041561]; CUL1 (BioGRID) [PMID 21145461].
TUBB4A interacts with CUL3 (BioGRID) [PMID 21145461]; CUL5 (BioGRID) [PMID 21145461]; CYLD (BioGRID) [PMID 27591049]; DDRGK1 (BioGRID) [PMID 32807901]; DDX39B (IntAct) [PMID 16169070]; DNAJA4 (IntAct/BioGRID) [PMID 25036637]; DNAJC12 (BioGRID) [PMID 33957083]; DNAJC3 (BioGRID) [PMID 33957083]; DYNC1I2 (BioGRID) [PMID 28718761]; DYRK2 (IntAct) [PMID 32707033]; EEF1A1 (HPRD) [PMID 12840015]; EEF1AKMT3 (BioGRID) [PMID 23349634]; EEF1G (IntAct/HPRD) [PMID 12840015, 16169070]; EFNA2 (BioGRID) [PMID 33961781]; EGFR (BioGRID) [PMID 23956138]; EGLN3 (BioGRID) [PMID 26972000]; ELK1 (IntAct/BioGRID) [PMID 31980649]; EMC2 (BioGRID) [PMID 27342126]; EP300 (BioGRID) [PMID 30110629]; EPHA4 (IntAct/BioGRID) [PMID 33961781, 35384245]; ERCC8 (BioGRID) [PMID 34581821]; ESR2 (IntAct) [PMID 25604459]; ETFBKMT (BioGRID) [PMID 23349634]; EWSR1 (HPRD) [PMID 16189514]; F12 (BioGRID) [PMID 33961781].
TUBB4A interacts with FAM174A (BioGRID) [PMID 33961781]; FAM86B2 (BioGRID) [PMID 23349634]; FARP2 (BioGRID) [PMID 32203420]; FAS (IntAct/BioGRID) [PMID 26186194, 28514442, 33961781]; FBXO25 (BioGRID) [PMID 20473970]; FBXO6 (BioGRID) [PMID 22268729]; FBXO7 (BioGRID) [PMID 27503909]; FBXW5 (BioGRID) [PMID 33961781]; FBXW7 (BioGRID) [PMID 33658012]; FGFR1 (BioGRID) [PMID 18022941]; FLNA (HPRD) [PMID 16944923]; FLT4 (IntAct/BioGRID) [PMID 35384245]; FOXO1 (BioGRID) [PMID 36964488]; FZR1 (BioGRID) [PMID 33306668]; GABARAP (IntAct) [PMID 16169070]; GABRA1 (BioGRID) [PMID 36030824]; GAN (BioGRID) [PMID 26460568]; GLMP (IntAct/BioGRID) [PMID 28514442]; GZMH (BioGRID) [PMID 33961781]; HAX1 (BioGRID) [PMID 20171186]; HDAC6 (BioGRID) [PMID 23703321, 35676659]; HEXD (IntAct) [PMID 16169070]; HEXIM1 (BioGRID) [PMID 29845934]; HEY1 (BioGRID) [PMID 27129302]; HIF1AN (BioGRID) [PMID 26972000].
TUBB4A interacts with HNF4A (BIND) [PMID 14988562]; HNRNPU (HPRD) [PMID 12840015]; HSPA1A (BioGRID) [PMID 32687490]; HSPA1B (BioGRID) [PMID 32687490]; HSPA5 (BioGRID/HPRD) [PMID 12840015, 22863883]; HSPA7 (BioGRID) [PMID 32687490]; HSPA8 (BioGRID) [PMID 25864199]; ICAM1 (IntAct/BioGRID) [PMID 28514442]; IGSF8 (BioGRID) [PMID 23463506]; IKBKB (IntAct) [PMID 14743216]; IKBKE (IntAct) [PMID 14743216]; IKBKG (IntAct) [PMID 14743216]; IL12RB1 (IntAct/BioGRID) [PMID 26186194, 28514442, 33961781]; ILK (IntAct/BioGRID) [PMID 25852190]; INSM1 (IntAct) [PMID 16169070]; IRS4 (IntAct/BioGRID) [PMID 25036637]; ISLR (IntAct/BioGRID) [PMID 26186194, 28514442]; ITLN1 (BioGRID) [PMID 33961781]; JUN (IntAct) [PMID 25609649]; KATNA1 (IntAct) [PMID 26929214]; KATNAL1 (IntAct) [PMID 26929214]; KATNAL2 (IntAct) [PMID 26929214]; KATNB1 (IntAct) [PMID 26929214]; KATNBL1 (IntAct) [PMID 26929214]; KATNIP (IntAct) [PMID 26714646].
TUBB4A interacts with KCTD9 (BioGRID) [PMID 36055981]; KHDRBS1 (IntAct) [PMID 16169070]; KLK5 (BioGRID) [PMID 26186194, 33961781]; KRT1 (HPRD) [PMID 16944923]; KRT10 (HPRD) [PMID 16944923]; KRT8 (HPRD) [PMID 16944923]; LAPTM4A (IntAct) [PMID 16169070]; LARP7 (BioGRID) [PMID 29845934]; LIG1 (IntAct) [PMID 16169070]; LINC01554 (BioGRID) [PMID 30809309]; LRP1 (IntAct/BioGRID) [PMID 28514442, 33961781]; LRRK2 (IntAct) [PMID 24275654, 31046837]; LY86 (BioGRID) [PMID 33961781]; LYN (BioGRID) [PMID 23503679]; MAP2K2 (BioGRID) [PMID 33961781]; MAP3K1 (IntAct) [PMID 14743216]; MAP3K14 (IntAct) [PMID 14743216]; MAP3K3 (IntAct) [PMID 14743216]; MAP3K7 (IntAct) [PMID 14743216]; MAP3K8 (IntAct) [PMID 14743216]; MAPK7 (IntAct/BioGRID) [PMID 31980649]; MAPT (IntAct) [PMID 26269332, 35063084]; MATR3 (HPRD) [PMID 12840015]; MAX (IntAct) [PMID 20195357]; MCM2 (BioGRID) [PMID 25963833].
TUBB4A interacts with MCM5 (BioGRID) [PMID 25963833]; MEPCE (BioGRID) [PMID 29845934]; METTL22 (BioGRID) [PMID 23349634]; METTL23 (BioGRID) [PMID 23349634]; METTL3 (IntAct/BioGRID) [PMID 29507755]; MGARP (BioGRID) [PMID 33961781]; MLF2 (IntAct) [PMID 25036637]; MRPL28 (IntAct) [PMID 16169070]; MTOR (BioGRID) [PMID 34171383]; NAAA (BioGRID) [PMID 33961781]; NBEAL2 (IntAct) [PMID 29187380]; NEK4 (IntAct/BioGRID) [PMID 25798074]; NEURL4 (IntAct) [PMID 29426014]; NF2 (BioGRID) [PMID 26549023]; NFKB1 (IntAct) [PMID 25609649]; NFKB2 (IntAct) [PMID 14743216]; NFKBIA (IntAct) [PMID 14743216]; NFKBIE (IntAct) [PMID 14743216]; NGB (BioGRID) [PMID 31405213]; NGEF (BioGRID) [PMID 32203420]; NHLRC2 (BioGRID) [PMID 31594818]; NIN (BioGRID) [PMID 28718761]; NINL (BioGRID) [PMID 26485645]; NR4A1 (IntAct/BioGRID) [PMID 20195357]; OGT (BioGRID) [PMID 32994395].
TUBB4A interacts with OSTM1 (BioGRID) [PMID 33961781]; OTUB1 (IntAct) [PMID 26752685]; OTULIN (BioGRID) [PMID 36398858]; PEX14 (IntAct/BioGRID) [PMID 21525035]; PFKL (HPRD) [PMID 12840015]; PHB1 (BioGRID) [PMID 27025967]; PHIP (IntAct) [PMID 16169070]; PLEC (HPRD) [PMID 16944923]; PLEKHA4 (BioGRID) [PMID 31091453]; PLEKHG4 (IntAct/BioGRID) [PMID 32203420]; POU5F1 (BioGRID) [PMID 21151833, 26687479]; PPEF1 (IntAct/BioGRID) [PMID 28330616]; PPM1D (IntAct/BioGRID) [PMID 28330616]; PRKCZ (BioGRID) [PMID 29491746]; PRKN (BioGRID) [PMID 35256949, 35509820]; PRSS8 (BioGRID) [PMID 33961781]; PRTN3 (BioGRID) [PMID 33961781]; PSMD2 (IntAct) [PMID 25036637]; PTGES3L-AARSD1 (IntAct) [PMID 25036637]; PTH2R (BioGRID) [PMID 33961781]; PTPN23 (IntAct/BioGRID) [PMID 28330616]; RAF1 (IntAct/BioGRID) [PMID 31980649]; RBM11 (IntAct) [PMID 35914814]; RBM39 (BioGRID) [PMID 28302793]; RBX1 (BioGRID) [PMID 30349055].
TUBB4A interacts with RECQL4 (BioGRID) [PMID 29229926]; REL (IntAct) [PMID 14743216]; RELA (IntAct) [PMID 14743216]; RELB (IntAct) [PMID 14743216]; RILPL2 (IntAct) [PMID 16169070]; RIN3 (BioGRID) [PMID 32552912]; RIPK1 (IntAct) [PMID 14743216]; RIPK2 (IntAct) [PMID 14743216]; RIPK3 (IntAct) [PMID 14743216]; RIPK4 (IntAct/BioGRID) [PMID 26972000]; RNF43 (BioGRID) [PMID 35676246]; ROBO1 (IntAct) [PMID 16169070]; RPGR (IntAct/BioGRID) [PMID 26638075]; RPS6KB1 (BioGRID) [PMID 35271311]; RSPH1 (IntAct) [PMID 35914814]; SAR1B (BioGRID) [PMID 35271311]; SCGB2A2 (BioGRID) [PMID 33961781]; SEC61B (HPRD) [PMID 12840015]; SEL1L3 (IntAct) [PMID 16169070]; SELENOF (IntAct/BioGRID) [PMID 29410696]; SFPQ (HPRD) [PMID 12840015]; SIRT7 (BioGRID) [PMID 22586326]; SLC15A3 (IntAct/BioGRID) [PMID 30833792]; SLC16A11 (IntAct) [PMID 28666119]; SLC27A4 (BioGRID) [PMID 33961781].
TUBB4A interacts with SLC2A1 (BioGRID) [PMID 31491891]; SLFN11 (BioGRID) [PMID 33863777]; SNAI1 (BioGRID) [PMID 29331416]; SNW1 (BioGRID/HPRD) [PMID 12840015]; SOCS1 (IntAct/BioGRID) [PMID 31980649]; SP1 (BioGRID) [PMID 22266860]; SPDL1 (BioGRID) [PMID 30258100]; SPG11 (IntAct); SPRTN (BioGRID) [PMID 33567341]; SPTAN1 (HPRD) [PMID 16944923]; SPTSSA (IntAct) [PMID 16169070]; ST6GALNAC6 (BioGRID) [PMID 32140098]; STAU1 (HPRD) [PMID 15121898]; STK11 (IntAct/BioGRID) [PMID 25640309]; SUMO2 (BioGRID) [PMID 32786267]; TAB1 (IntAct) [PMID 14743216]; TAB2 (IntAct) [PMID 14743216]; TBCD (BioGRID) [PMID 33961781]; TBK1 (IntAct) [PMID 14743216]; TCP1 (BioGRID) [PMID 33961781]; TCP11L1 (BioGRID) [PMID 33961781]; TES (BioGRID) [PMID 28378594]; TEX101 (BioGRID) [PMID 30097533]; TF (IntAct) [PMID 16169070]; TFCP2 (BioGRID) [PMID 31501420].
TUBB4A interacts with TINF2 (IntAct/BioGRID) [PMID 26496610]; TJP1 (IntAct/BioGRID/HPRD) [PMID 16944923]; TMPRSS5 (BioGRID) [PMID 33961781]; TNF (BioGRID) [PMID 27545878]; TNFAIP1 (BioGRID) [PMID 23912453]; TNFRSF1A (IntAct) [PMID 14743216]; TNFRSF1B (IntAct) [PMID 14743216]; TNIP2 (BioGRID) [PMID 27609421]; TPSB2 (IntAct/BioGRID) [PMID 28514442, 33961781]; TRADD (IntAct) [PMID 14743216]; TRAF1 (IntAct) [PMID 14743216]; TRAF2 (IntAct) [PMID 14743216]; TRAF6 (IntAct) [PMID 14743216]; TRIM25 (BioGRID) [PMID 29117863]; TRIM28 (BioGRID) [PMID 29955894]; TRIM31 (BioGRID) [PMID 34650049]; TRIM67 (BioGRID) [PMID 36215168]; TSHR (BioGRID) [PMID 33961781]; TSPYL6 (IntAct/BioGRID) [PMID 28514442]; TUBA1B (BioGRID) [PMID 35271311]; TUBA1C (BioGRID/HPRD) [PMID 16944923, 26344197]; TUBA3E (BioGRID) [PMID 26344197]; TUBA4A (BioGRID) [PMID 26344197]; TUBB (IntAct/BioGRID/HPRD) [PMID 12840015, 16944923, 28514442, 33961781]; TUBB2A (BioGRID) [PMID 33961781].
TUBB4A interacts with TUBB3 (BioGRID) [PMID 33961781]; TUBB4B (BioGRID) [PMID 33961781]; TUBGCP2 (BioGRID) [PMID 23443559]; UBL4A (BioGRID) [PMID 23246001]; UBR5 (HPRD) [PMID 12840015]; UNC93B1 (IntAct/BioGRID) [PMID 30833792]; USP11 (BioGRID) [PMID 33567341]; VAV1 (BioGRID) [PMID 32203420]; VIM (HPRD) [PMID 16944923]; WDR5 (BioGRID) [PMID 33022573]; WDR76 (BioGRID) [PMID 31353912]; WWOX (BioGRID) [PMID 30619736]; XPO1 (BioGRID) [PMID 26673895]; YAP1 (BioGRID) [PMID 31501420]; YWHAG (HPRD) [PMID 15324660]; ZC2HC1B (BioGRID) [PMID 33961781]; ZRANB1 (BioGRID) [PMID 35944360]; ZUP1 (BioGRID) [PMID 29563501].